Compound: BELUMOSUDIL
Species: Homo sapiens
Database: DGIdb

Targets (10):
- AURKB (aurora kinase B): DTC
- BLK (BLK proto-oncogene, Src family tyrosine kinase): DTC
- CLK2 (CDC like kinase 2): DTC
- CLK4 (CDC like kinase 4): DTC
- CSNK2A1 (casein kinase 2 alpha 1): DTC
- DYRK1A (dual specificity tyrosine phosphorylation regulated kinase 1A): DTC
- ROCK1 (Rho associated coiled-coil containing protein kinase 1): inhibitor; DTC, GuideToPharmacology
- ROCK2 (Rho associated coiled-coil containing protein kinase 2): inhibitor; ChEMBL, DTC, GuideToPharmacology, TTD
- STK17A (serine/threonine kinase 17a): DTC
- STK3 (serine/threonine kinase 3): DTC
